Set: MLLT11
Species: Homo sapiens
Database: Harmonizome dataset Pathway Commons Protein-Protein Interactions
Description: myeloid/lymphoid or mixed-lineage leukemia (trithorax homolog, Drosophila); translocated to, 11. The gene variously symbolized ALL1, HRX, or MLL located on 11q23 has been demonstrated to be fused with a number of translocation partners in cases of leukemia. t(1;11)(q21;q23) translocations that fused the MLL gene to a gene on chromosomal band 1q21 in 2 infants with acute myelomonocytic leukemia have been demonstrated. The N-terminal portion of the MLL gene is critical for leukemogenesis in translocations involving band 11q23. This gene encodes 90 amino acids. It was found to be highly expressed in the thymus but not in peripheral lymphoid tissues. In contrast to its restricted distribution in normal hematopoietic tissue, this gene was expressed in all leukemic cell lines tested. [provided by RefSeq, Jul 2008] (NCBI Entrez Gene Database, 10962)
Link: http://www.ncbi.nlm.nih.gov/gene/10962
Set type: interacting protein
Association: protein-protein associations from low-throughput or high-throughput protein-protein interaction data
Measurement: association by data aggregation

Genes (310):
CHCHD6 AUP1 SFXN1 YBX1 TXN RAB14 HNRNPDL CCT2 ATP5PD RPS4X USP7 ATP2A2 CEPT1 TMED2 TUBB VDAC2 TNPO3 SLC37A4 EEF2 RPN1 TTC1 UFL1 RPL8 COXFA4 TUBB4B
XPO5 SEC61A1 COX4I1 PRKDC SCO2 RPL3 VAT1 SDF4 KPNB1 ERLIN2 TECR ACOT8 ALYREF SLC25A13 FAM186B HADHA ATP5MK ATP1B3 ENDOG ARL8A SDHA GNB3 SLC25A6 EIF4A1 PARP1
EEF1B2 PCBP2 ATP5F1D ELOC NDUFA5 RADX CLTA PPP2R5C NDUFAF4 RUVBL2 RPL35 PPP2R1B RPL26 NUP205 PTRH2 CSE1L NIPSNAP1 TUBA1A CDIPT DNAJC7 IARS1 PABPC1 NDUFS7 SRPRB SLC25A1
PCNA SSR1 STOML2 RAB11A ATP5MF SYNJ2BP NDUFS3 SLC25A12 RPL5 ASPH RPSA TIMM50 UQCRC1 PSMD2 RANBP1 MLF2 EIF2S1 VDAC1 YWHAB PHB2 BCAP31 TNS2 CYB5B SLC25A5 HNRNPK
MARS1 EMD TUBB6 SLC25A10 RPL19 STIP1 BSG PPP6C CCDC85C GTF3C5 DHRS7B XPOT NDUFA8 HM13 PRPS1 EPRS1 PHB1 DNAJA4 ATP5PO ZMPSTE24 EEF1G DPM1 AIFM1 VAMP3 COX5A
PCYOX1 XPO1 ATXN10 RPL7 ATP5PF RAB10 ATP5MG DHCR7 MMS19 AFG3L2 NDUFA13 SV2A HNRNPD ESYT2 SLC1A5 PNKD ACTB HADHB SLC3A2 RPS14 PPP2CB TNPO2 FANCI SLC25A11 FAM162A
RPLP1 BZW1 PCBP1 UBC SKP1 AGO2 CCT5 RAB21 SLC25A3 KRTCAP2 TMEM205 PHGDH PSMD6 GTF3C3 CYB5R3 CHCHD3 TM9SF2 UBE2C CANX C3 DHRS7 POLR2H NOMO3 HSP90AB1 YWHAZ
TARS2 RAB5C SYNGR1 RPL23 NDUFAF3 C1QBP RUVBL1 DNAJA1 ATP5F1A TMEM109 GID8 RPL15 SPTLC1 POLDIP2 TIMM10 COX6C RBBP4 COX17 TUBB3 LMAN2 DNAJC11 ATP1A1 STUB1 M6PR RPL22
ECPAS HSPA6 RPS3A ST13 RPL17 TMED10 CLPB VAPA MAD2L1 TOMM70 RAD23A LAMP1 TRIM28 BAX ATXN2L LMAN1 FANCD2 PGRMC2 KPNA2 NAP1L1 RPL21 RPN2 SCAMP3 RCN2 HSPBP1
MAIP1 NUCLEOLIN RAB1B TUBB4A BAG2 IMPDH2 SLC25A18 RANBP9 TMX1 CLPX GIGYF1 CHP1 ATP5F1C YWHAE SLC16A1 RFT1 RPL6 LETM1 XRCC5 SEC61B RPS6 RPL29 RPL23A AURKB SMC4
DNAJA2 CCDC47 CUL3 RPL36 RAB7A MTA2 ABHD12 RPL4 FKBP8 LYPLAL1 SRSF2 ZNG1F PPP2R1A VIM GCN1 EPHX1 HSP90AA1 IRS4 TOMM22 ARCN1 LRPPRC SSR4 TIMM23 ELOB CLPP
HACD3 RPL12 CALM1 TMEM33 RAB6A TFRC CCT7 SNRPF IRAK1 ATP5PB SACM1L OSBPL8 SEC22B STAT2 IMMT DAD1 RPS28 SLC25A4 RPS27 CCDC124 STAT3 RPL18 RPL13 PGRMC1 ALG1
UQCRC2 SSR3 HNRNPM SERBP1 HSD17B12 TUBB2A RPLP2 RPL27 CPT2 TAGLN2
